Disease: eosinophilic esophagitis
Species: Mus musculus
Database: Rat Genome Database disease ontology annotations
Description: An esophagitis characterized by inflammation involving eosinophils located in esophagus.
Identifier: DOID:13922
Synonyms: EE; EOE1; EOE2; Eosinophilic Chronic Esophagitides; Eosinophilic Chronic Esophagitis; Eosinophilic Esophagitides
Parent terms: is a esophagitis; is a Eosinophilia; is a Immediate Hypersensitivity
Evidence codes: IMP mutant phenotype; ISO sequence orthology

Genes annotated directly (14):
- Abcg5 (ATP binding cassette subfamily G member 5): ISO from ClinVar PMID:25741868
- Ang (angiogenin, ribonuclease, RNase A family, 5): ISO PMID:22331014
- Ankrd11 (ankyrin repeat domain 11): ISO from ClinVar
- Ankrd27 (ankyrin repeat domain 27): ISO PMID:25407941
- Ccl26 (C-C motif chemokine ligand 26): ISO PMID:24704289 | treatment, ISO PMID:18844613
- Ccr3 (C-C motif chemokine receptor 3): IMP PMID:1316818
- Cd40lg (CD40 ligand): ISO PMID:21211656
- Cyp2c38 (cytochrome P450, family 2, subfamily c, polypeptide 38): treatment, ISO PMID:26416193
- Cyp2c66 (cytochrome P450, family 2, subfamily c, polypeptide 66): treatment, ISO PMID:26416193
- Il5 (interleukin 5): IMP PMID:23161496
- Pecam1 (platelet/endothelial cell adhesion molecule 1): ISO PMID:22331014
- Tgfb1 (transforming growth factor, beta 1): ISO PMID:24486052
- Tslp (thymic stromal lymphopoietin): ISO from CTD PMID:20208534
- Zmynd11 (zinc finger, MYND domain containing 11): ISO from ClinVar PMID:25217958
